Relations of Saccharomyces cerevisiae ROM1 in curated interaction databases, through Pathway Commons

ROM1 interacts with CCR4 (BioGRID) [PMID 29158339]; NAB2 (BioGRID) [PMID 19840948]; SSA1 (IntAct) [PMID 19536198]; SSA2 (IntAct) [PMID 19536198].